PMC6350985-pone.0211333.s006.xlsx-2 DEG Down-Gene Symbol
Homo sapiens, Enrichr library Rummagene signatures

Study: PMC6350985
Set type: gene sets mined from supplementary tables of open-access papers
Resource: https://rummagene.com/

Labelled down (220):
TOMM20L, ASXL3, PRB2, TRIM29, GMDS, CT47A7, CT47A11, ADGRB1, PRKCB, HES6, SMARCA4, FANCE, DUSP10, INSIG1, CNTN5, TTC39C, H3C14, ETS1, ADRA1D, INO80B, SLIT3, EVX1, SFN, H4C3, H3C2,
C3AR1, SHANK2, CT47A6, GH1, MTFP1, PRDM13, FADS3, CT47B1, S100A5, PCDHA6, MVD, ZSWIM8, STAC, VIPR1, GABRB1, SEMA6B, ARL4C, CA9, BDKRB1, IGDCC3, CT47A12, EPHA5, FOXL1, SUSD4, CACNA1E,
H4C1, TLCD3B, H4C4, NFATC4, PTCH1, UNC5A, TLR5, ITGB3, H1-5, HHIPL2, CHAT, RTN4R, ANGPT2, PCDHA8, PDE5A, PRH1, CFD, PRR35, MT1X, RHPN1, H4C14, ABLIM1, RORC, CDCA7, SNCB,
SEMA3A, CT47A4, TUBA8, IBSP, PTGES, MEGF6, RTN4RL2, CTU1, TNFRSF18, DOK7, CNIH3, TMSB15A, COX6B2, NEUROD2, RAMP1, LGALS3BP, MNX1, PTPRN2, CES1P1, H4C9, TMEM171, ASTL, CT47A9, FCGBP, H4C13,
CEACAM19, ADAMTSL1, GPR119, CT47A3, HHIP, CLEC3B, SLURP1, CT47A2, GPAT2, CCDC66, CHRDL2, H2AC4, ARHGAP26, TMEM95, PCP4, DIAPH3, H4C8, VASH2, LAMA1, KCNJ8, FLRT3, CHRNA4, CGNL1, VWA7, CPZ,
CT47A5, PODXL, MUC6, GH2, CT47C1, DLX4, CLSPN, CLDN3, CT47A10, GPD1, PRB4, H4C2, PLCXD2, VAMP2, GAS2, MMAB, GJB2, IFI35, ADGRV1, H4C6, FEN1, CSH2, E2F2, TSPAN32, DCLK2,
ELFN2, KRT14, CT47A1, AANAT, SLC30A2, AAK1, CA3, ZNF488, TCAF2, DNAH11, LTC4S, PPM1F, CES1, MATN2, CT47A8, SSTR3, KRTAP17-1, A4GALT, HGF, P2RY1, MEGF11, H3C13, SH2D5, TERT, GLI1,
MUC3B, TMEM37, UCN2, MEFV, H4C15, H4C12, VEGFA, PTN, H3C15, CDH13, IAPP, CNN2, GZMM, PPP1R14C, CSH1, TMPO, GDF10, MT2A, SLITRK5, ADGRL3, HILPDA, SEMA5B, DIO3, H4C5, PGP,
CTXN1, GPR12, CSDC2, PLCXD3, UCP3, YPEL1, PRB3, H2AC8, PRB1, SRPK3, H4C16, TCAF2C, PTPN14, MUC3A, PTPRH, H4C11, PRH2, CHRNB2, ARHGEF3, CSHL1
